GO term: pyruvate dehydrogenase (acetyl-transferring) kinase activity
Species: Rattus norvegicus
Database: Gene Ontology annotations
Description: Catalysis of the reaction: ATP + L-seryl-[pyruvate dehydrogenase E1 alpha subunit] = ADP + H+ + O-phospho-L-seryl-[pyruvate dehydrogenase E1 alpha subunit].
Identifier: GO:0004740
Parent terms: is a protein serine/threonine kinase activity
Aspect: molecular function
Evidence codes: EXP inferred from experiment; IBA biological aspect of ancestor; IDA direct assay; IEA electronic annotation; IMP mutant phenotype; ISO sequence orthology

Genes annotated directly (5):
- Bckdk (branched chain ketoacid dehydrogenase kinase): enables, IBA
- Pdk1 (pyruvate dehydrogenase kinase 1): enables, IDA PMID:11486000; EXP PMID:11978179; IDA PMID:12573248; IDA PMID:8253790; 4 more
- Pdk2 (pyruvate dehydrogenase kinase 2): enables, IMP PMID:10698691; IDA PMID:11486000; IDA PMID:12573248; IDA PMID:15312755; 4 more
- Pdk3 (pyruvate dehydrogenase kinase 3): enables, IEA; ISO
- Pdk4 (pyruvate dehydrogenase kinase 4): enables, IMP PMID:10698691; IDA PMID:11486000; IDA PMID:12435272; IDA PMID:15312755; 3 more
